Organism: Homo sapiens
Source: Harmonizome dataset Pathway Commons Protein-Protein Interactions
Set type: interacting protein
Association: protein-protein associations from low-throughput or high-throughput protein-protein interaction data
Measurement: association by data aggregation

Genes (8):
- UBC (ubiquitin C)
- VCL (vinculin)
- NRF1 (nuclear respiratory factor 1)
- BCL2 (BCL2 apoptosis regulator)
- BCL2L1 (BCL2 like 1)
- APAF1 (apoptotic peptidase activating factor 1)
- SMURF1 (SMAD specific E3 ubiquitin protein ligase 1)
- ATM (ATM serine/threonine kinase)

Gene set: AVEN
apoptosis, caspase activation inhibitor.  (NCBI Entrez Gene Database, 57099)
Link: http://www.ncbi.nlm.nih.gov/gene/57099
